# dystonia 22, adult-onset

Organism: Xenopus laevis
Source: Alliance of Genome Resources disease annotations
Evidence codes: IEA electronic annotation

A dystonia characterized by focal dystonia or tremor and mild cognitive impairment that has material basis in homozygous missense mutation in the TSPOAP1 gene.

Associated genes (2):
- tspoap1.L (TSPO associated protein 1 L homeolog): implicated via orthology, IEA based on TSPOAP1 (Hsa)
- tspoap1.S (TSPO associated protein 1 S homeolog): implicated via orthology, IEA based on TSPOAP1 (Hsa)

Identifier: DOID:0060967
Synonyms: DYT22AO
Parent terms: is a autosomal recessive disease; is a dystonia
